GO term: negative regulation of nematode larval development, heterochronic
Species: Caenorhabditis elegans
Database: Gene Ontology annotations
Description: Any process that modulates the consistent predetermined time point at which a nematode larva progresses from an initial condition to a later condition and decreases the rate at which this time point is reached.
Identifier: GO:0090446
Parent terms: is a negative regulation of development, heterochronic; is a negative regulation of nematode larval development; is a regulation of nematode larval development, heterochronic
Aspect: biological process
Evidence codes: IMP mutant phenotype

Genes annotated directly (1):
- lin-14 (Protein lin-14): involved in, IMP PMID:36977380
